Relations of Homo sapiens ARHGEF5 in curated interaction databases, through Pathway Commons

ARHGEF5 interacts with APBA3 (BioGRID) [PMID 33961781]; APP (BioGRID) [PMID 21832049]; ARHGEF35 (IntAct/BioGRID) [PMID 28514442, 33961781]; ATF2 (BIND) [PMID 15546613]; ATP13A1 (BioGRID) [PMID 21988832]; BRIX1 (BioGRID) [PMID 32203420]; CALCOCO2 (IntAct/BioGRID) [PMID 25416956]; CCDC86 (BioGRID) [PMID 32203420]; CCNE1 (IntAct/BioGRID) [PMID 21988832]; CENPT (BIND) [PMID 15604093]; CHPF (BioGRID) [PMID 21988832]; COG6 (IntAct/BioGRID) [PMID 27107012, 32296183]; CRK (IntAct/BioGRID) [PMID 31980649]; CRKL (IntAct/BioGRID) [PMID 21988832, 32203420]; CRYAA (BioGRID) [PMID 33961781]; CRYBB3 (BioGRID) [PMID 33961781]; CTAG1A (BioGRID) [PMID 33961781]; CTAG1B (BioGRID) [PMID 33961781]; CTNNAL1 (IntAct) [PMID 21115837]; CUL3 (BioGRID) [PMID 35563538]; DHFR (BioGRID) [PMID 33961781]; E2F1 (BIND) [PMID 11799067]; E2F4 (BIND) [PMID 11799067, 15525513, 15782160]; EFHC2 (IntAct/BioGRID) [PMID 21516116, 25416956, 32296183]; EGFR (IntAct/BioGRID) [PMID 23956138, 25754235, 35384245].
ARHGEF5 interacts with EPHA2 (IntAct/BioGRID) [PMID 35384245]; EPM2AIP1 (IntAct/BioGRID) [PMID 32296183]; ERBB2 (IntAct/BioGRID) [PMID 35384245]; ESR2 (BioGRID) [PMID 29509190]; FBXW5 (BioGRID) [PMID 33961781]; FKBP8 (BioGRID) [PMID 21988832]; FLI1 (BIND) [PMID 15735734]; FTH1 (BIND) [PMID 15604093]; FTL (BioGRID) [PMID 33961781]; GCM1 (BIND) [PMID 15864327]; GLOD4 (BioGRID) [PMID 32203420]; GRB2 (IntAct/BioGRID) [PMID 21988832, 24189400, 31980649, 32203420, 33961781]; H3-3A (BioGRID) [PMID 36089195]; H3-3B (BioGRID) [PMID 36089195]; HERC2 (BioGRID) [PMID 25476789]; HMGN1 (BioGRID) [PMID 32203420]; HSF2BP (IntAct/BioGRID) [PMID 32296183]; HSPBAP1 (IntAct/BioGRID) [PMID 25416956, 32296183]; JUN (BIND) [PMID 15546613]; KMT2A (BIND) [PMID 15960974]; LMNA (BioGRID) [PMID 32203420]; LMNB2 (BioGRID) [PMID 32203420]; LMO2 (IntAct/BioGRID) [PMID 32296183]; LOXL4 (BioGRID) [PMID 33961781]; LRATD1 (IntAct/BioGRID) [PMID 32296183].
ARHGEF5 interacts with LYN (IntAct/BioGRID) [PMID 32707033]; MB21D2 (IntAct/BioGRID) [PMID 32296183]; MECP2 (BioGRID) [PMID 32203420]; MED28 (IntAct/BioGRID) [PMID 16964398]; MID2 (IntAct/BioGRID) [PMID 32296183]; MIF4GD (BioGRID) [PMID 33961781]; NCOA1 (BIND) [PMID 15604093]; NPPA (BIND) [PMID 15604093]; NR4A1 (BioGRID) [PMID 21988832]; NRIP1 (BIND) [PMID 15604093]; PICK1 (IntAct/BioGRID) [PMID 32296183]; PLCG1 (HPRD) [PMID 9314836]; PLEKHG4 (IntAct/BioGRID) [PMID 32296183]; PLEKHG7 (BioGRID) [PMID 33961781]; PNRC1 (BIND) [PMID 15604093]; PNRC2 (BIND) [PMID 15604093]; POLR1C (IntAct/BioGRID) [PMID 32296183]; POLR2A (BIND) [PMID 15899964]; PRPS2 (BioGRID) [PMID 33961781]; RBL2 (BIND) [PMID 15525513]; RHOA (IntAct/BioGRID) [PMID 12006984, 31871319, 32203420, 34591642]; SEPHS2 (BioGRID) [PMID 21988832]; SF3B3 (BioGRID) [PMID 33961781]; SFN (IntAct/BioGRID) [PMID 15778465, 36931259]; SHC1 (IntAct/BioGRID) [PMID 24189400, 31980649].
ARHGEF5 interacts with SIM2 (BIND) [PMID 11782478]; SLAIN1 (IntAct/BioGRID) [PMID 32296183]; SNRPA (IntAct/BioGRID) [PMID 32203420]; SOHLH1 (BioGRID) [PMID 33961781]; STT3B (IntAct) [PMID 35384245]; SURF6 (BioGRID) [PMID 32203420]; SUZ12 (BIND) [PMID 15225548]; TAF1 (BIND) [PMID 15899964]; TBC1D13 (IntAct/BioGRID) [PMID 32296183]; TCF4 (IntAct/BioGRID) [PMID 32296183]; TRIM27 (IntAct/BioGRID) [PMID 25416956, 32296183]; TRIM54 (IntAct/BioGRID) [PMID 25416956, 32296183]; TYRO3 (BioGRID) [PMID 35384245]; UBXN6 (BioGRID) [PMID 33961781]; VAPB (IntAct/BioGRID) [PMID 32203420]; WDR74 (BioGRID) [PMID 32203420]; YWHAB (IntAct/BioGRID) [PMID 36931259]; YWHAE (IntAct/BioGRID) [PMID 36931259]; YWHAG (IntAct/BioGRID) [PMID 36931259]; YWHAH (IntAct/BioGRID) [PMID 36931259]; YWHAQ (IntAct/BioGRID) [PMID 36931259]; YWHAZ (IntAct/BioGRID) [PMID 36931259]; ZNRD2 (BioGRID) [PMID 33961781]; ZRANB1 (IntAct/BioGRID) [PMID 32296183].